Relations of Homo sapiens NECAB3 in curated interaction databases, through Pathway Commons

NECAB3 interacts with APBA2 (IntAct/BioGRID/HPRD) [PMID 10833507, 12780348, 28514442]; APBA3 (IntAct/BioGRID) [PMID 26948053, 28514442, 33961781]; APEX1 (BioGRID) [PMID 28986522]; APP (BioGRID/HPRD) [PMID 12780348, 21832049]; DRD4 (IntAct) [PMID 32814053]; DYRK1A (IntAct) [PMID 35914814]; FXR1 (IntAct/BioGRID) [PMID 21653829]; HIF1AN (IntAct) [PMID 26948053]; IKBKG (IntAct/BioGRID) [PMID 20098747]; LRP8 (IntAct) [PMID 32814053]; NECAB1 (IntAct/BioGRID) [PMID 28514442, 33961781]; NECAB2 (IntAct/BioGRID) [PMID 28514442, 33961781].
NECAB3 is in a complex with NCBP1 (CORUM) [PMID 7478990].